Organism: Homo sapiens
Source: Harmonizome dataset Pathway Commons Protein-Protein Interactions
Set type: interacting protein
Association: protein-protein associations from low-throughput or high-throughput protein-protein interaction data
Measurement: association by data aggregation

Genes (231):
ACACA ACTB ACTC1 AFDN ALYREF ANXA2 AP2A1 AP2A2 AP2B1 AP3B2 ARHGAP17 ARHGAP21 ARHGEF11 ARHGEF12 ARHGEF6 ARRB1 ARRB2 ATAD3A ATAD3C BCLAF1 BEGAIN BICD2 BOLA2 BSN BUB1
BUB1B BZW2 CALCOCO1 CALM1 CAMK2D CAPN1 CDK13 CDK3 CDK4 CDK7 CENPF CEP57 CFL1 CHUK CLTA CLTB COXFA4 CPNE1 CSN2 CSNK1A1L CSNK2A1 CTNNA1 CUL5 DDX3X DDX5
DGKE DGKZ DHX15 DRG1 DSN1 EEF1A1 EEF1A2 EIF2AK4 EIF4B EPB41L3 EPS15L1 ERH FASN FLNA GAPDH GCN1 GSN H1-1 H1-10 H1-2 H2AC21 H2AX HDAC2 HMMR HNRNPA1
HNRNPD HNRNPH1 HNRNPK HNRNPM HNRNPU HSP90AB1 HSPA1B HSPA1L HSPA5 HSPA6 HSPA8 HTATSF1 IGF2BP1 IQGAP3 ITGAV KIFC1 KNL1 KPNB1 LEO1 LRP11 MAP3K1 MAP3K14 MAP3K7 MAPK1 MIS12
MMS19 MOB1A MYH9 MYL6 MYO1C MYOCD NDC80 NOLC1 NONO NOP10 NOP56 NPEPPS NPM1 NPR1 NSL1 NSUN2 NUCLEOLIN NUF2 ODF2L PABPC1 PAK5 PCM1 PDE4D PHKA1 PHKG2
PIBF1 PIK3C2A PKM PMF1 POLR1A POLR1C POLR2E PPIA PPM1A PPM1B PPP1R12A PPP2R1A PRKACA PRKACB PRKACG PRKDC PRMT5 PRP4K PYGB PYGL PYGM RAB11FIP5 RAF1 RANGAP1 RBM10
RCN1 RPA1 RPL11 RPL12 RPL18 RPL19 RPL21 RPL22 RPL26 RPL30 RPL31 RPL35 RPL35A RPL36 RPL4 RPL7 RPL7A RPLP0 RPLP1 RPLP2 RPS17 RPS19 RPS3 RPS3A RPS4X
S100A9 SAG SCO2 SCYL2 SF3B1 SF3B2 SFPQ SGF29 SMAD9 SNAP29 SNAPIN SNRPD1 SNRPD2 SPC24 SPC25 SPIN1 SPIN3 SPTAN1 SRPK2 SRRM2 STAT1 STK38 STUB1 TAB1 TCOF1
THRAP3 TMOD3 TMPO TNPO1 TP53 TRIM28 TUBA1C TUBA3C TUBA4A TUBB2A TUBB3 TUBB4B TUBGCP2 UBB UBE3A UBE3C VCP VDAC2 VIM VPS35 WASHC5 WDR77 WEE1 XRCC6 YBX1
YME1L1 YWHAB YWHAG ZC3H15 ZRANB2 ZWINT

Gene set: PHKA2
phosphorylase kinase, alpha 2 (liver). Phosphorylase kinase is a polymer of 16 subunits, four each of alpha, beta, gamma and delta. The alpha subunit includes the skeletal muscle and hepatic isoforms, and the hepatic isoform is encoded by this gene. The beta subunit is the same in both the muscle and hepatic isoforms, and encoded by one gene. The gamma subunit also includes the skeletal muscle and hepatic isoforms, which are encoded by two different genes. The delta subunit is a calmodulin and can be encoded by three different genes. The gamma subunits contain the active site of the enzyme, whereas the alpha and beta subunits have regulatory functions controlled by phosphorylation. The delta subunit mediates the dependence of the enzyme on calcium concentration. Mutations in this gene cause glycogen storage disease type 9A, also known as X-linked liver glycogenosis. Alternatively spliced transcript variants have been reported, but the full-length nature of these variants has not been determined.[provided by RefSeq, Feb 2010] (NCBI Entrez Gene Database, 5256)
Link: http://www.ncbi.nlm.nih.gov/gene/5256
